GO term: digestive tract morphogenesis
Species: Xenopus laevis
Database: Gene Ontology annotations
Description: The process in which the anatomical structures of the digestive tract are generated and organized. The digestive tract is the anatomical structure through which food passes and is processed.
Identifier: GO:0048546
Synonyms: alimentary canal morphogenesis; digestive tube morphogenesis; gastrointestinal tract morphogenesis
Parent terms: is a tube morphogenesis; part of digestive tract development
Child terms with annotated genes: foregut morphogenesis (4); hindgut morphogenesis (5); embryonic digestive tract morphogenesis (7); endodermal digestive tract morphogenesis (3)
Aspect: biological process
Evidence codes: IMP mutant phenotype

Genes annotated directly (1):
- smarca5.S (SNF2 related chromatin remodeling ATPase 5 S homeolog): acts upstream of or within, IMP PMID:16169710

Further genes annotated to more specific terms (13):
- dkk1.L (dickkopf WNT signaling pathway inhibitor 1 L homeolog)
- dnm2.L (dynamin 2 L homeolog)
- dvl2.L (dishevelled segment polarity protein 2 L homeolog)
- ern1.L (endoplasmic reticulum to nucleus signaling 1 L homeolog)
- id2.L (inhibitor of DNA binding 2 L homeolog)
- id2.S (inhibitor of DNA binding 2 S homeolog)
- nav2.L (neuron navigator 2 L homeolog)
- rab11a.L (RAB11A, member RAS oncogene family L homeolog)
- rbpms2.S (RNA binding protein with multiple splicing 2 S homeolog)
- sfrp5.L (secreted frizzled-related protein 5 L homeolog)
- sox17a.L (SRY-box 17 alpha L homeolog)
- sox17a.S (SRY-box alpha 17 S homeolog)
- tcf21.L (transcription factor 21 L homeolog)
